GO term: tRNA wobble guanine modification
Species: Xenopus laevis
Database: Gene Ontology annotations
Description: The process in which a guanine at position 34 of a tRNA is post-transcriptionally modified. The wobble nucleoside of the tRNA sequence  (position 34) corresponds to the first position of the anticodon.
Identifier: GO:0002099
Parent terms: is a tRNA wobble base modification
Aspect: biological process
Evidence codes: IEA electronic annotation

Genes annotated directly (2):
- qtrt1.S (queuine tRNA-ribosyltransferase 1 S homeolog): acts upstream of or within, IEA
- qtrt2.L (queuine tRNA-ribosyltransferase accessory subunit 2 L homeolog): acts upstream of or within, IEA
